LRP5 (Homo sapiens): relations recorded in curated interaction databases

LRP5 interacts with ADAM30 (BioGRID) [PMID 33961781]; ADAM33 (IntAct/BioGRID) [PMID 28514442, 33961781]; ADAMTS4 (BioGRID) [PMID 33961781]; APCDD1 (IntAct/DIP) [PMID 20393562]; AXIN1 (BioGRID/HPRD) [PMID 11336703, 18632848, 18762581, 19075000]; B3GALT2 (IntAct/BioGRID) [PMID 26186194, 28514442]; B3GAT1 (BioGRID) [PMID 34079125]; BAGE2 (BioGRID) [PMID 33961781]; BRINP3 (IntAct/BioGRID) [PMID 28514442, 33961781]; CAPRIN2 (IntAct/BioGRID) [PMID 18762581]; CCDC140 (BioGRID) [PMID 33961781]; CCL17 (BioGRID) [PMID 33961781]; CDC42 (BioGRID) [PMID 31871319]; CFC1 (BioGRID) [PMID 33961781]; CHST9 (IntAct/BioGRID) [PMID 26186194, 28514442, 33961781]; CHSY3 (BioGRID) [PMID 33961781]; CLEC2B (BioGRID) [PMID 33961781]; CLPSL1 (IntAct/BioGRID) [PMID 28514442]; CRISP2 (BioGRID) [PMID 33961781]; CSNK1A1 (IntAct/BioGRID) [PMID 28514442, 33961781]; CSNK1A1L (BioGRID) [PMID 33961781]; CTNNB1 (BioGRID) [PMID 31262711]; DEFB135 (BioGRID) [PMID 33961781]; DKK1 (IntAct/BioGRID/HPRD) [PMID 11448771, 11516963, 15035989, 26186194, 28514442, 33961781]; DKK2 (BioGRID) [PMID 33961781].
LRP5 interacts with DKK4 (IntAct/BioGRID) [PMID 28514442, 33961781]; DKKL1 (IntAct/BioGRID) [PMID 28514442, 33961781]; DNAJB9 (BioGRID) [PMID 33961781]; DNASE2B (BioGRID) [PMID 33961781]; DNMT3B (BioGRID) [PMID 33961781]; EDN3 (BioGRID) [PMID 33961781]; ELOVL5 (BioGRID) [PMID 34079125]; ETV6 (IntAct/BioGRID) [PMID 26186194, 28514442, 33961781]; F9 (IntAct/BioGRID) [PMID 28514442, 33961781]; FAM3B (IntAct/BioGRID) [PMID 28514442, 33961781]; FCGRT (IntAct/BioGRID) [PMID 28514442, 33961781]; FZD8 (BioGRID/HPRD) [PMID 11448771]; GPATCH2 (BioGRID) [PMID 33961781]; GPIHBP1 (BioGRID) [PMID 33961781]; HLA-G (BioGRID) [PMID 33961781]; HNF4A (BIND) [PMID 14988562]; HNRNPL (BioGRID) [PMID 28611215]; IGFL3 (BioGRID) [PMID 33961781]; IL5RA (BioGRID) [PMID 33961781]; JUN (IntAct) [PMID 25609649]; KLK15 (BioGRID) [PMID 33961781]; KLK3 (BioGRID) [PMID 33961781]; KLK5 (BioGRID) [PMID 33961781]; LGI1 (BioGRID) [PMID 33961781]; LIPG (BioGRID) [PMID 33961781].
LRP5 interacts with LIPH (IntAct/BioGRID) [PMID 26186194, 28514442, 33961781]; LRP6 (BioGRID) [PMID 28966723]; LRRC4C (IntAct/BioGRID) [PMID 28514442, 33961781]; LYPD1 (BioGRID) [PMID 33961781]; LYZL1 (BioGRID) [PMID 33961781]; MARCHF4 (BioGRID) [PMID 33961781]; MESD (HPRD) [PMID 12581525]; MGAT4C (IntAct/BioGRID) [PMID 28514442, 33961781]; MTDH (BioGRID) [PMID 22199357]; NCR3 (BioGRID) [PMID 33961781]; NDP (IntAct) [PMID 19837033]; NMS (BioGRID) [PMID 33961781]; NRSN1 (BioGRID) [PMID 33961781]; NXPH2 (IntAct/BioGRID) [PMID 28514442, 33961781]; ODAPH (IntAct/BioGRID) [PMID 28514442, 33961781]; OVOL2 (BioGRID) [PMID 33961781]; PARP16 (IntAct/BioGRID) [PMID 26186194, 28514442, 33961781]; PI15 (BioGRID) [PMID 33961781]; PODN (IntAct/BioGRID) [PMID 28514442, 33961781]; POMK (IntAct/BioGRID) [PMID 26186194, 28514442, 32707033, 33961781]; PRG2 (BioGRID) [PMID 33961781]; PRSS37 (IntAct/BioGRID) [PMID 28514442, 33961781]; RAC1 (BioGRID) [PMID 31871319]; RAC2 (BioGRID) [PMID 31871319]; RAC3 (BioGRID) [PMID 31871319].
LRP5 interacts with RASD2 (IntAct/BioGRID) [PMID 26186194, 28514442, 33961781]; RBM45 (BioGRID) [PMID 33961781]; RHOA (BioGRID) [PMID 31871319]; RHOJ (BioGRID) [PMID 31871319]; RNF10 (BioGRID) [PMID 33961781]; SCGB1D1 (IntAct/BioGRID) [PMID 28514442, 33961781]; SDF2L1 (BioGRID) [PMID 33961781]; SERPINA12 (IntAct/BioGRID) [PMID 28514442, 33961781]; SIRPD (BioGRID) [PMID 33961781]; SMAD9 (IntAct/BioGRID/HPRD) [PMID 15231748]; SOST (IntAct/BioGRID) [PMID 15908424, 21471202, 28514442, 33961781]; ST3GAL4 (BioGRID) [PMID 33961781]; ST8SIA4 (IntAct/BioGRID) [PMID 28514442, 33961781]; ST8SIA5 (BioGRID) [PMID 33961781]; SUSD4 (IntAct/BioGRID) [PMID 26186194, 28514442, 33961781]; TAFAZZIN (IntAct/BioGRID) [PMID 26186194, 28514442, 33961781]; TGIF2LY (IntAct/BioGRID) [PMID 28514442, 33961781]; TGOLN2 (BioGRID) [PMID 35696571]; THBS1 (HPRD) [PMID 7775583]; TIMP3 (BioGRID) [PMID 33961781]; TMEM87A (BioGRID) [PMID 33961781]; TNIP2 (BioGRID) [PMID 27609421]; TOP3B (BioGRID) [PMID 35748872]; TRAF6 (BioGRID) [PMID 31262711]; TRIM25 (BioGRID) [PMID 29117863].
LRP5 interacts with VIRMA (BioGRID) [PMID 29507755]; WNT1 (HPRD) [PMID 11336703]; WNT10A (BioGRID) [PMID 33961781]; WNT10B (BioGRID) [PMID 33961781]; ZNF383 (BioGRID) [PMID 33961781].
LRP5 is in a complex with FZD4 (CORUM) [PMID 19837033]; NDP (CORUM) [PMID 19837033]; TSPAN12 (CORUM) [PMID 19837033].